Organism: Rattus norvegicus
Source: Gene Ontology annotations
Aspect: biological process
Evidence codes: IBA biological aspect of ancestor; IDA direct assay; IEA electronic annotation; ISO sequence orthology; ISS sequence or structural similarity

Genes annotated directly (20):
- Efr3b (EFR3 homolog B): involved in, IEA; ISO
- Hycc1 (hyccin PI4KA lipid kinase complex subunit 1): involved in, ISO
- Ip6k1 (inositol hexakisphosphate kinase 1): involved in, ISS; IBA; IEA; ISO
- Ip6k2 (inositol hexakisphosphate kinase 2): involved in, IBA; ISO
- Itpka (inositol-trisphosphate 3-kinase A): involved in, ISS; IBA; IEA; ISO
- Itpkb (inositol-trisphosphate 3-kinase B): involved in, ISS; IBA; IEA; ISO
- Itpkc (inositol-trisphosphate 3-kinase C): involved in, ISS; IBA; ISO
- Pi4k2a (phosphatidylinositol 4-kinase type 2 alpha): involved in, IBA; ISO
- Pi4k2b (phosphatidylinositol 4-kinase type 2 beta): involved in, ISS; IBA; ISO
- Pi4ka (phosphatidylinositol 4-kinase alpha): involved in, IEA; IBA; ISO
- Pi4kb (phosphatidylinositol 4-kinase beta): involved in, IEA; IBA; ISO
- Pik3c3 (phosphatidylinositol 3-kinase, catalytic subunit type 3): involved in, IEA; ISO
- Pik3ca (phosphatidylinositol-4,5-bisphosphate 3-kinase, catalytic subunit alpha): involved in, IDA PMID:12882977; IEA
- Pik3cb (phosphatidylinositol-4,5-bisphosphate 3-kinase, catalytic subunit beta): involved in, IDA PMID:12882977; IEA; ISO
- Pik3cg (phosphatidylinositol-4,5-bisphosphate 3-kinase, catalytic subunit gamma): involved in, IDA PMID:12882977; IEA; ISO
- Pik3r1 (phosphoinositide-3-kinase regulatory subunit 1): involved in, ISS
- Pip5k1a (phosphatidylinositol-4-phosphate 5-kinase, type 1, alpha): involved in, IBA; ISO
- Smg1 (SMG1, nonsense mediated mRNA decay associated PI3K related kinase): involved in, ISO
- Tmem150a (transmembrane protein 150A): involved in, ISS; ISO
- Ttc7b (tetratricopeptide repeat domain 7B): involved in, IEA; ISO

Genes annotated directly: involved in, IEA (6):
Impa1, Impa2, Pik3c2a, Pik3c2b, Pik3c2g, Pik3cd

Genes annotated directly: involved in, IBA (7):
Ip6k3, Pip4k2a, Pip4k2b, Pip4k2c, Pip5k1b, Pip5k1c, Pip5kl1

Further genes annotated to more specific terms (13):
Inpp4a Pitpnm2 Pik3r4 Atg14 Inpp4b Atm Pitpnc1 Fig4 Inpp5e Uvrag Becn1 Ptprq Gusb

GO term: phosphatidylinositol phosphate biosynthetic process
The chemical reactions and pathways resulting in the formation of phosphatidylinositol phosphate.
Identifier: GO:0046854
Synonyms: phosphatidylinositol phosphate biosynthesis; PIP biosynthesis; PtdInsP biosynthesis
Parent terms: is a glycerophospholipid biosynthetic process
Child terms with annotated genes: phosphatidylinositol-3-phosphate biosynthetic process (20); 1-phosphatidyl-1D-myo-inositol 4,5-bisphosphate biosynthetic process (5)
